Gene set: TG(20:2n6/20:2n6/18:4(6Z,9Z,12Z,15Z))
Species: Homo sapiens
Database: Harmonizome dataset HMDB Metabolites of Enzymes
Link: http://www.hmdb.ca/metabolites/HMDB53492
Set type: metabolite
Association: protein-metabolite associations by manual literature curation
Measurement: association by literature curation

Genes (34):
APOA1, APOA4, APOA5, APOB, APOC3, APOE, CD36, CEL, CES1, CETP, CPT1A, CPT1B, CPT2, DGAT1, DGAT2, LIPA, LIPC, LIPE, LIPF, LIPG, LPL, MGLL, MOGAT1, MOGAT2, MOGAT3,
MTTP, P4HB, PLB1, PNLIP, PNLIPRP1, PNLIPRP2, PNPLA3, PNPLA4, SLC27A1
